# righting reflex

Organism: Rattus norvegicus
Source: Gene Ontology annotations
Aspect: biological process
Evidence codes: IEA electronic annotation; IMP mutant phenotype; ISO sequence orthology

A reflex process in which an animal immediately tries to turn over after being placed in a supine position.

Genes annotated directly (2):
- Npsr1 (neuropeptide S receptor 1): involved in, IMP PMID:21288975
- Shank1 (SH3 and multiple ankyrin repeat domains 1): involved in, IEA; ISO

Genes annotated directly: acts upstream of or within, ISO (10):
- Glra1 (glycine receptor, alpha 1)
- Foxp2 (forkhead box P2)
- Slc1a1 (solute carrier family 1 member 1)
- Usp46 (ubiquitin specific peptidase 46)
- Gabrb3 (gamma-aminobutyric acid type A receptor subunit beta 3)
- Pcdh15 (protocadherin related 15)
- Aldh1a3 (aldehyde dehydrogenase 1 family, member A3)
- Auts2 (activator of transcription and developmental regulator AUTS2)
- Afg3l2 (AFG3 like matrix AAA peptidase subunit 2)
- Glrb (glycine receptor, beta)

Identifier: GO:0060013
Synonyms: righting response
Parent terms: is a reflex
